TFCP2L1 (transcription factor CP2 like 1)
Homo sapiens, ChEA3 tissue library, liver

Content: genes co-expressed with the factor in samples of this tissue

Co-expressed genes (300):
XKRX, REEP1, HNRNPA1P27, ESRP1, AFP, TRPV6, FYRD1, AK4, SPINT1, APLP2, STX3, RP11-366M4.14, CASK, GPC3, FMOD, LL0XNC01-131B10.2, PLEKHH1, IGSF3, RCC2P6, SLC7A7, FLRT3, DUSP9, MOB3B, TYRO3, DLGAP3,
DAGLA, OCLN, SMIM10L2A, MYO3A, NEU1, S100A14, LAMA1, ALPK3, RAB15, MAP3K9, GRIP1, FNBP1L, SLC7A6, GOLM1, ZNF614, RPRM, PKDCC, LRRC1, PACSIN2, BIN1, GFPT1, SPINK1, LGI4, F11R, ZNF761,
ST8SIA2, KPNA3, GGT3P, PWWP3B, CDH1, PYGB, TACC2, PVR, RP5-1187M17.10, COL4A6, F2RL1, CTPS2, VAT1, CDS1, IHH, ITLN2, PSEN1, CCDC120, GPR39, SKP2, ATP5MF-PTCD1, OOSP2, SPSB1, HYOU1, LHFPL2,
CTSV, DUSP13B, P2RY6, OVOL1, HSPA5, FAM220CP, CDC42BPG, RCBTB1, CMTM4, RBM11, FAM174B, CXCL17, SLC1A3, S100A13, UBE2Q2, BATF3, OVOL2, IWS1, EDARADD, APBB1, MIER3, MS4A18, THOC5, AC226119.4, NSUN7,
ZNF204P, HSP90B1, HOOK3, GGTLC5P, ASRGL1, ADGRD1, ATP9A, MOSPD1, CPSF4, SYTL5, PARM1, MFSD6L, ZNF223, ATP2A2, FLRT2, INAVA, GUCY2D, PDIA4, B4GALT4, COL4A5, GULP1, C1orf116, RP11-420K14.1, TMEM51, NEDD4L,
FZD5, C1QL2, CLDN18, ZDHHC9, ZNF165, EDA, AC078899.3, SLC25A36, GANAB, TMEM255A, ZNF160, EPCAM, ENTREP2, ARID3B, ZRANB3, EBF4, ZG16, AFDN, PDIA6, PTPRM, HAVCR1, LMTK3, SYT6, PDE6A, PDIA3,
HS6ST2, SLC29A2, TOP6BL, NT5C2, VSTM5, SURF4, RAB3D, MAGED4B, AQP3, ROBO2, TMED9, RASSF6, AC013268.3, MAGED1, CLDN6, PGF, CEP170B, C5, TRIM71, EPHB4, UNC93A, ERMP1, HNRNPA1P64, PRSS16, TRNP1,
PRKCSH, TRIM6, CKB, PITX2, BRSK1, SPMIP5, LNX2, JADE3, C10orf95, SIPA1L1, ZBTB40, VN1R51P, PRSS46P, H2AP, GPR101, TPM3P9, DMRTC1B, RFX6, DOCK3, OTX2, PAK6, PLEKHG6, RP11-1223D19.5, P2RY4, RP1-4G17.5,
TRIM3, CAPRIN2, ZNF391, DNAJB11, NLRP2, PRR13, HEPH, SSXP10, MANF, SHROOM3, NR6A1, ZSCAN12P1, PIP4K2C, KLRG2, GPRIN2, ZNF415, PRIMA1, AC243734.1, ZNF826P, DIAPH1, IDH1, MDFI, ARHGAP8, P3H2, SRSF12,
PRDX4, BCORL1, CALR, SPSB2, MFGE8, NAP1L4P1, CCDC183, GBF1, NECTIN2, TMEM164, ZNF607, CGN, TDP2, MARVELD3, RNF224, ZMYM3, LRTM2, TCAF1, CDX2, RHOBTB2, KCNJ16, SOS1, CCNJ, PLXNA3, PCDHA11,
GAS2L1P2, MEX3C, CTD-2331H12.5, RP3-407E4.2, STT3A, PLCD1, RPN2, DCPH1, LCN9, FOXA1, KDM5C, TBC1D3K, APOA4, PGM3, CRELD1, SMARCA1, OFD1, CNKSR1, CRB3, NCAPD2P1, SLC35A2, SCAP, MERTK, BRPF3, ANKS1A,
SREBF2, AHCYL1, ZFHX2, ODC1, STK39, SLC9A6, MIA-RAB4B, HIC2, SLC3A2, RTL9, FAM241B, TNFRSF10B, KLB, HMGCR, TBL1X, B4GALT1, MYO6, BCAM, MAPK13, MTA3, IL37, DLG5, CNOT11, NRDC, CD24
